ZNF234 (zinc finger protein 234)
Homo sapiens, ChEA3 tissue library, upper GI

Content: genes co-expressed with the factor in samples of this tissue

Co-expressed genes (300):
ATP5F1BP1, ZNF487, PMS2P3, USP42, GSG1, RP11-1166P10.6, PPP1R17, RP11-386M24.1, USP9YP13, HCRT, GPLD1, RP11-451M19.2, ERICH6B, NIBAN3, RP11-113C12.8, AC079781.8, SDHDP1, DAP3P2, RPL18AP14, CBX3P5, RPL29P28, AC008155.2, ZNF90P1, TBCAP1, RP11-477E3.2,
CTD-2522E6.4, RAB29, ZNF542P, RP11-851M3.1, FOXL2NB, ZNF791, ENHO, LANCL3, PAICSP1, RP11-8L18.3, FLT3LG, RP11-578O24.2, CRIP3, CFAP74, RPS20P32, AP000295.9, MOSPD2, SLC6A15, RP3-415N12.1, ABCG2, RXFP1, RP11-732A19.1, MARCHF1, APOC4-APOC2, TBR1,
ASPA, RP11-216N21.1, MTMR9, GIN1, NPM1P22, PMP22, ST13P18, SH2D3A, SRSF12, SGK3, RP11-124D2.1, GTF3AP5, RP11-486G15.1, AC074019.2, HSD17B1P1, CTC-539A10.7, RILPL1, ZNF445, ZNF891, HSPD1P2, SSTR2, HTR1F, AL136097.1, IL1RAP, MRAP,
ZNF431, GLRA2, NCF4, CEND1, SPDYE19P, TMEM121B, KLRD1, P3H1, SPATA31G1, CLCN3P1, SNRNP35, EEF1GP7, TMEM192, FAM47E, TRAPPC2, CTC-484M2.1, SLC22A7, SLC35E3, PLEKHA5, RP11-692M12.5, RPS27L, RP11-515E23.1, CIITA, MED28P3, SLFN12L,
RPL9P8, CHST10, PRRT4, VLDLR, RP11-63K6.4, ZNF280D, RP11-304F15.5, RP11-227H15.7, AC092638.1, RP11-392O18.2, RNF135, SHISAL2A, CTD-3141N22.1, RP11-21G15.1, RP1-161C16.1, ADAMTS7P4, AC092641.2, CYP20A1, RP11-342F17.1, AC108463.2, CPQ, IL12RB1, LRRC3, DACT1, L3MBTL1,
RPSAP44, RP1-89D4.1, ARSG, HOXC4, AC009060.1, COLGALT2, MYL12AP1, ZNF556, TXNDC15, CLN5, MINAR2, ASB4, POLE4, DNAJC15, AL023875.1, PUS7L, TRIM72, LRTM3, GK5, TCEAL9, TAMM41, SLC25A16, PAAF1, RP11-178L8.4, PARP15,
XKR9, RP5-961K14.2, FRMD8P1, AIPL1, RP11-710M11.1, SNX32, RP1-274L7.4, TRAPPC3L, FYB2, PPFIA2, HRH4, C15orf40, R3HDML, AP002962.1, XXBAC-BCX105G6.12, RPS11P5, FAR2P2, ZNHIT3, PRSS40A, KRTAP3-1, RP11-460G11.2, RPS26P13, ASB12, C13orf42, KIR3DX1,
ITGAD, HLA-DQA1, PDE4C, RPL19P21, LRRC4C, TMSB10P2, ZNF506, GMPSP1, ZNF286A, CTB-134H23.2, CEACAM22P, CTC-559E9.6, TIMM8B, EMP3, GRK7, SYCP3, RP11-317B17.3, ARHGAP15, EZH1, ZNF43, ZC3H11D, RGSL1, NPM1P39, FCRL2, RPL18AP3,
NVL, IGSF1, NKAIN4, COX6B2, AC107983.4, OSBPL1A, CATSPERG, ACTR8, SFXN2, GRID2IP, RABAC1, XAF1, CCDC144A, ITK, AC017081.1, AC017081.3, SLC16A4, RP5-1000K24.2, C19orf38, LGSN, FMC1, SPIB, STPG1, IGHVII-30-43, PDE6A,
CLEC3A, HEMK1, SLC34A2, DDX43, C6orf141, HECTD2, ZNF714, CFAP69, WFDC1, ITPRIPL1, DNAJB4, PCDHB4, TMEM134, OPHN1, SPATA6L, TPT1P4, RPL21P127, ZNF500, APBA3, C2CD3, HSPE1P7, AC092881.1, ORC6, TBCCD1, UNGP1,
AC073333.1, GTPBP8, CYP46A1, TTC7B, GNRHR2, TMEM212, LMNTD1, SORCS3, FZD2, RAD51C, NCMAP, TCAF2, TMEM213, TFAP4, SMARCE1P2, RP11-468E2.4, LAT2, NXPE3, PRELID3A, RP11-91I11.1, RIMBP2, RPS29, MAU2, XPNPEP3, EDNRA,
PIGC, RASA2, A1BG, NSMCE3, EFCAB7, ZNF433, FN3K, TOMM22P5, ZBTB25, RPL24, MYCT1, TYW3, FAM106A, UNC13C, ZNF440, RPL39, PSTK, SCN11A, RP11-805L22.2, PMCH, HTN1, RNASE10, ADAM32, RPL12P14, RPS20
